Gene list: NANOG 18358816 ChIP-ChIP MESCs Mouse
Species: Mus musculus
Database: Enrichr library ChEA 2022
Study: PMID:18358816
Set type: target genes near binding peaks of a transcription factor in ChIP experiments
Resource: https://maayanlab.cloud/chea3/

Genes (865):
Top3a, Dapk1, Prrg2, Cd37, Ttc23, Ftsj3, Tgm3, Fgf4, Shc4, Lamc1, Baiap2, Tdrd3, Mier1, Sdhb, Hoxb1, Mapk4, Creld2, Rai14, Rmnd5b, Tcirg1, Il18rap, Ulk1, Gtpbp4, Nid2, Snx10,
Plscr1, Cdx1, Itga1, Cbx1, Satb1, Cdh3, Cbr3, Lgi1, Tbl1x, Slc5a11, Nck2, Sftpd, Sms, Pcdhgb6, Ccr6, Wnt8a, Krt17, Lamc2, Pnpla2, Trak2, Syt14, Pcdhgc4, Zic5, Mif, Pitpnb,
Fgfbp1, Nfkbia, Polg, Tcea3, Mcm3, Cyp2u1, Slc35f2, Rplp2, Mllt6, Cdca3, Coq5, Pkmyt1, Chat, Alg12, Pdgfa, Hexb, Sod2, Mcl1, Rasgrp2, Rnf41, Klf9, Rhof, Klf5, Kbtbd3, F11r,
Dkk1, Twsg1, Cited2, Rae1, Gsr, Dok5, Fcgr2b, Dst, Casq2, Lmbrd2, Mtmr12, Pqbp1, Slco4a1, Rpl37a, Eras, Cacna1e, Cript, Ccdc28a, Cops4, Zic2, Arl6ip5, Sox2, Rnmt, Nufip2, Rbm18,
Mettl9, Grsf1, Rerg, Fem1a, Slc7a7, Rgs14, Cdk5r2, Rab20, Med12, Stk35, Fbxo27, Adipor2, Zbtb32, Gclm, Cops7b, Tex264, Mzf1, Med19, Otop1, Ctdsp1, Paqr3, Kit, Ier5, Frs2, Akap1,
Kmo, Kcnb1, Klf2, Rad54l, Socs7, Ube2d3, Aldh1a2, Tm4sf5, Epc2, Nolc1, Khsrp, Zw10, Frat2, Chchd1, Ctnna1, Slc25a36, Mgat3, Pdyn, Cbx5, Dhps, Trap1, Commd3, Elk3, Vangl1, Nfe2l3,
Rbmx, Tspan14, Eral1, Nostrin, Rest, Elmo1, Paqr7, Upp1, F13b, Secisbp2, Nras, Smarcal1, Txndc5, Slc5a1, Mal, Pdk1, Apoa2, Aanat, Mrrf, Cdkn1b, Fahd2a, Gsta4, Actn4, Spred1, Hs3st3b1,
Camk1g, Zbtb44, Ptger2, Ccdc85a, Tbx20, Brd2, Mphosph10, Lrrc2, Cnot10, Dusp6, Tufm, Tbc1d13, Utf1, Ccnf, Pou5f1, Olig2, Spp1, Abhd2, Cxxc4, Hesx1, Taf1c, Hyal1, Fbxl8, Idh1, Trim8,
Slc6a1, Ddah1, Cyb561, Rdx, Msh6, Igf1, Map4k1, Psmb3, Il20ra, Id1, Arih2, Dnmt3a, Snx5, Tnfaip8, Scrt1, Adrb2, Ubb, Pacs1, Ppp2r2a, Pmpcb, Blvra, Enc1, Gpc4, Blnk, Gpd2,
Aox1, Cckar, Hps1, Nkx2-2, Dyrk3, Nucks1, Neurog1, Mbtps2, Spint1, Shc1, Rbbp7, Dnd1, Mthfd1, Pde6d, Gjb3, Abcg2, Evx1, Tradd, Dab1, Pcgf2, Socs3, Agtrap, Mobp, Pef1, Zc3h3,
Hoxd12, B3gnt7, Msx2, Tapbp, Tnfrsf19, Rarg, Kifc1, Prpf3, Irx4, Spry2, Slc35b4, Aurka, Meox2, Smarcc2, Ndufs5, Nicn1, Col18a1, Pkia, Bcar1, Sec61g, Cep70, Slc7a9, Alcam, Rbm6, Hmmr,
Slc7a3, Sypl2, Aurkb, Cep57, Zfp37, Dio3, Nfib, Eif2ak3, Mtus1, Cst3, Slc44a4, Mcts1, Adamts7, Fxyd4, Gpr19, Eya1, Dixdc1, Prr11, Edn1, Egf, Acot9, Bach2, Nosip, Zdhhc14, Hoxb13,
Ogt, Aqp11, Brpf1, Mrps23, Ttll6, Ankrd1, Ampd3, Pcdhga9, Serpinb13, Rgs16, Slc15a1, Ddx56, Eid3, Krt1, Bmi1, Cd3e, Fbf1, Lhx1, Csrp1, Rtp4, Zfp36l1, Basp1, Pde6h, Emb, Casp3,
Mtrf1l, Myo1g, Invs, Birc2, Stag1, Fubp3, Cks2, Dync1i2, Slc11a1, Vegfc, Dctn6, Lpp, Grhl3, Ndufs8, Usp48, Slc13a2, Rcn1, Wsb2, Tspan9, Pdgfc, Col4a2, Ninj1, Nhej1, Aaas, Ctbp2,
Hsp90ab1, Adra2a, B3gat3, Rpp25, Mmachc, Cox10, Sdccag8, Chchd3, Armcx1, Mrpl50, Pcdhgb7, Polr3b, Gpr139, Picalm, Dnajb6, Gsc, Sacs, Atp1b1, Igfbp2, Rpl10, Mb, Bag2, Rxfp3, Capsl, Shoc2,
Rbm14, Porcn, Scgb3a1, Mcee, Tbl1xr1, Pccb, Hs6st2, Tlcd1, Sparcl1, Mreg, Ei24, Neurod1, Gja1, Slc27a2, Galnt14, Cacna2d1, Spats1, Cacna1c, Zscan2, Gp5, Lenep, Kctd9, Vldlr, Pofut4, Cdk6,
Elavl2, Vcp, Chml, Usp44, Prkg2, Fastkd2, Itpk1, Sumo3, Runx1t1, Ly96, Tubb2b, Pak4, Asxl1, Flcn, Plekhg3, Prps1, Ldhb, Mlxip, Gtf2h4, Anp32a, Plekha1, Ppp1r14d, Sesn3, Arsa, Spic,
Cbx7, Has3, Ldb1, Bmp4, Pdpn, Ppp2r2b, Fn1, Pipox, Gtf2a1, Bphl, Osr2, Arhgap26, Trim23, Agpat1, Tnfaip6, Pkn3, Spry4, Lman2, Thap2, Notch4, Rbbp5, Sfrp1, Msln, Ppm1a, Snx24,
Mybl2, Tspan17, Gpr83, Atp8a1, Ank3, Hexim1, Phc1, Ptges, Fzd2, Hck, Dgke, Hsf4, Tktl1, Gnpnat1, Ptpn3, Tmeff1, Cd274, Tagln2, Oas2, Wdr47, Patz1, Atp6v0a2, Lrpap1, Ahcy, Sirpa,
Pla2g10, Csad, Pax7, Spsb2, Cstf1, Kcnh7, Ndufb2, Galnt1, Timm17b, Hlf, Kifc3, Yars2, Dcun1d3, Dll3, Glrx2, Lyrm1, Tprkb, Lhx5, Otud7b, Pcdhga11, Ranbp1, L3mbtl2, Wasf3, Fign, Irx1,
Lysmd3, Uck2, Serinc5, Gbp5, Slc19a3, Tmem131, Fgf5, Srms, Rps10, Lefty2, Rnf10, Park7, Adam19, Fzd10, Rab38, Asns, Ppp1r15b, Nek8, Stac2, Cct8, Jarid2, Abhd11, Ufm1, Rif1, Slc18a3,
Smndc1, Ifrd1, Uhrf2, Igfbpl1, Trim25, Otx2, Sulf2, Zfp42, Nr0b1, Gadd45g, Pdlim1, She, Nfe2l2, Rfx4, Defb1, Tial1, Tbc1d9, Eif2b5, B4galt1, Mgat4c, Cd38, Rax, Enpp3, Prmt8, Itgb6,
Pax6, Il6st, Fgb, Spred2, Ect2, Nrsn1, Gpa33, Rhbdd2, Cdh20, Cacybp, Rnf5, Hmgcr, Plrg1, Tmprss11d, Has2, Htr1b, Cnr1, Tmem161a, Stk38, Gbp2b, Ms4a10, Ptch1, Enah, Sox13, Sparc,
Plaur, Usp5, Ifngr2, Mycn, Syt17, Stmn2, Sdc2, Cenpa, Raly, Kcne2, Ror1, Cd180, Lrrtm3, Dnajc7, Ankrd10, Tcea1, Acsbg2, Ccdc12, Eif4a2, Rps21, Hsdl2, Birc6, Slc9a2, Krt85, Ifitm2,
Chmp1b, Pdpk1, Mtss1, Slc25a21, Cdc42ep4, Cdc25c, Arid3b, Katnal1, Rab8a, Snx12, Gbx2, Klk1, Hoxd4, Mbp, Xpo1, Fgfr2, Dpysl4, Sall3, Myh9, Usp43, Trim2, Tmod3, Stt3b, Dapp1, Tbx3,
Celsr1, Tbrg4, Gnrh1, Snrpn, Idua, Steap4, Dido1, Stambpl1, Tubb3, Rybp, Neil2, Zcrb1, Wdfy3, Tut1, Pou2f1, Lrig3, Angel2, Smcr8, Ralgps2, Slc25a40, Msc, Prcc, Rbm41, Hdac10, Cerkl,
Susd2, Ntn1, Ankrd52, Bcl3, Slc20a1, Oma1, Rfx1, Nptx2, Map1lc3b, Dusp12, Il13, Tfpt, Max, Etv5, Tomm40l, Shf, Hdgf, Tgif2, Dennd2c, Flrt3, Tle6, Rnf182, Grap2, Ckap2l, Scgn,
Sall1, Parp6, Tle3, Gjb4, Dbf4, Ttl, Id2, Plekha3, Mrpl37, Pigf, Hsp90aa1, Slc12a4, Amt, Tbrg1, Ccdc38, Reep3, Atcay, Golph3l, Ifitm1, Terf2, Tm9sf3, Arhgap12, Fbxo15, Dll4, Asphd2,
Gjd2, Spire2, Dppa3, Dhrs3, Ppil2, Uts2r, Apoa1, Sash1, Slc25a20, Lmo4, Ppp1r1a, Liph, Stk40, Shkbp1, Tjp2, Gjb5, Slc39a14, Ifitm5, Got1, Creb3, Cfc1, Tspan15, Fgd4, Itgb3bp, Gipc2,
Galr2, Myo5a, Mib2, R3hdm1, Sall4, Chek2, Rgs20, Ptf1a, Cdca2, Kcnrg, Fbp1, Kcnip2, Hnf4g, Tmem138, Fzd8, Ercc1, Tpd52, Eef2k, Nudt13, Btbd9, Chd9, Nanog, Sez6, Slc1a3, Prap1,
Ppp2r5b, Cobl, Oaz2, A2m, Syt3, Aldh2, Gad2, Dnajc8, Nr3c1, Frs3, Xrn2, Shroom3, Trim44, Fth1, Slc25a17, Gpr152, Pphln1, Slc12a2, Glul, Klk7, Lrrn2, Aasdhppt, Plce1, Sin3a, Flad1,
Stard4, Hyal3, Arrb2, Igf2bp3, Dll1, E2f4, Nit2, Plekhf1, Ptgfrn, Thy1, Rnf13, Rps26, Fkbp7, Nkiras2, Mdh1b, Phactr1, Brca1, Slc25a1, Zfp57, Ptrh2, Nup35, Etv1, Nefl, Gabrg1, Clpb,
Ube2o, Nsmaf, Chst10, Ssbp3, Tle4, Kcnmb2, Gabbr1, Brms1, Brms1l, Ephx2, Nqo1, Akap12, M6pr, Mettl6, Epc1, Nsf, Stat2, Psat1, Thbs2, Trappc5, Rangap1, Krt23, Pcdhgc5, Ppm1b, Zc3hav1, Nudcd2,
Plat, Nbr1, Prr13, Creg1, Pla2g4e, Plekhf2, Cripto, Nodal, Rpap1, Slc6a15, Gchfr, Map3k3, Rpe, Srp14, Cntd1, Snupn, Ccdc60, Dpysl3, Tex11, Mta2, Tfpi, Kpnb1, Acp6, Rai1, Hars2,
Prpf31, Vim, Lrrc34, Lnpep, Il2rg, Ptpn12, Pdcd7, Olfml2a, Rhd, Hhip, Btn2a2, Klhdc7a, Snurf, Slc25a5
